hydrolase activity, acting on glycosyl bonds
Aspergillus nidulans FGSC A4, Gene Ontology annotations

Catalysis of the hydrolysis of any glycosyl bond.

Identifier: GO:0016798
Synonyms: glycosidase activity
Parent terms: is a hydrolase activity
Child terms with annotated genes: hydrolase activity, hydrolyzing O-glycosyl compounds (222); hydrolase activity, hydrolyzing N-glycosyl compounds (16)
Aspect: molecular function
Evidence codes: IBA biological aspect of ancestor; IEA electronic annotation

Genes annotated directly (1):
- xgeA (putative endoglucanase): enables, IBA

Genes annotated directly: enables, IEA (7):
- ANIA_00933 (protein crhC)
- ANIA_03629 (putative formamidopyrimidine-DNA glycosylase)
- ANIA_03914 (protein crhA)
- ANIA_06470 (lysozyme)
- ANIA_08068 (putative extracellular endoglucanase)
- ANIA_08969 (lysozyme)
- utr2 (chitin transglycosylase crhB)

Further genes annotated to more specific terms (228):
ANIA_02824, ANIA_05353, ANIA_07383, abnC, bgt1, ANIA_08480, ANIA_03308, bglL, chiB, manD, ANIA_09042, bglB, ANIA_03053, exgO, ANIA_02633, ANIA_04010, ANIA_04843, ANIA_00194, ANIA_02533, abfB, ANIA_05161, pgaX-1, bglI, ANIA_11143, ANIA_10375,
ANIA_08421, ANIA_10978, celB, ANIA_02451, ANIA_07402, axhA-2, ANIA_00221, ANIA_02017, bglM, lacA, ANIA_10502, ANIA_10420, ANIA_04686, ANIA_02690, ANIA_11063, ANIA_06948, ANIA_03200, bglN, exgD, abfA, ANIA_10935, rhgA, xgcA, galA, manA,
ANIA_02804, ANIA_06548, treA, xlnA, cbhA, be1, ANIA_07275, ANIA_03013, ANIA_02356, ANIA_03790, mndA, ANIA_06388, ANIA_00711, ANIA_00299, ANIA_05479, ANIA_10779, treB, ANIA_01502, ANIA_02395, manB, chiA, btgE, ANIA_11626, ANIA_02217, ANIA_00472,
bglF, ANIA_03369, ANIA_03201, ANIA_03049, pgaX-2, aglB, abnA, ANIA_10840, ANIA_05012, manE, ANIA_11078, ANIA_01273, ANIA_03883, ANIA_02018, ANIA_00541, sun1, ANIA_00393, ANIA_06620, exgB, ANIA_03874, bglD, eglC, bglA, ANIA_00551, axhA-1,
ANIA_04852, ANIA_03860, abnD, ANIA_02664, ANIA_10274, ANIA_07151, bglE, ANIA_00245, lacB, ANIA_08465, ANIA_10345, cbhC, abfC, ANIA_04507, ANIA_11059, ANIA_08154, ANIA_01115, bglG, ANIA_05808, ANIA_05077, aglG, ANIA_11054, pgxB, mns1B, ANIA_02953,
ANIA_03774, ANIA_05361, ANIA_07864, ANIA_06682, ANIA_08481, ANIA_03388, cwh41, ANIA_03566, agdC, ANIA_01043, xghA, ANIA_07869, ANIA_01332, ANIA_06673, ANIA_03326, ANIA_07401, bglJ, ANIA_08953, ANIA_09390, ANIA_07925, ANIA_03733, xlnB, ANIA_00022, aguA, ANIA_05748,
ANIA_03336, agdD, ANIA_09166, AN8327, ANIA_10124, ANIA_05061, ANIA_06819, ANIA_04075, exg1, ANIA_10919, ANIA_10060, agl8, ANIA_07120, xlnD, mndB, ANIA_01604, pgaB, scw4, ANIA_09183, ANIA_01416, aglD, ANIA_00549, ANIA_07613, bglC, bglH,
ANIA_00383, ANIA_02045, alkA, xlnC, ANIA_01477, ANIA_03415, ANIA_08477, bglK, ANIA_03991, ANIA_04825, ANIA_07349, afcA, ams1, manF, manC, ANIA_01870, pgaD, ANIA_07435, ANIA_07313, ANIA_05454, aglC, ANIA_02719, bglO, ANIA_02463, ANIA_03309,
ANIA_00517, ANIA_06751, ANIA_02599, ANIA_05306, eglB, ANIA_11163, ANIA_10376, abnB, ANIA_03837, eglA, cbhB, ANIA_11051, eglD, ANIA_00509, ANIA_11233, ANIA_00280, ANIA_06286, bxlB, ANIA_02424, ANIA_10838, ANIA_02709, ANIA_08392, ANIA_06405, ANIA_06324, ANIA_03360,
btgC, ANIA_03504, ANIA_11064
